oxidized purine nucleobase lesion DNA N-glycosylase activity
Candida tropicalis MYA-3404, Gene Ontology annotations

Catalysis of the removal of oxidized purine bases by cleaving the N-C1' glycosidic bond between the oxidized purine and the deoxyribose sugar. The reaction involves the formation of a covalent enzyme-substrate intermediate. Release of the enzyme and free base by a beta-elimination or a beta, gamma-elimination mechanism results in the cleavage of the DNA backbone 3' of the apurinic (AP) site.

Identifier: GO:0008534
Synonyms: oxidized purine base lesion DNA N-glycosylase activity
Parent terms: is a oxidized base lesion DNA N-glycosylase activity
Aspect: molecular function
Evidence codes: IEA electronic annotation

Genes annotated directly (2):
- OGG1 (8-oxoguanine glycosylase): enables, IEA
- FPG1 (Fpg1p): enables, IEA
